# EMX2 (empty spiracles homeobox 2)

Organism: Homo sapiens
Source: TransmiR v3, literature

Activated microRNAs (4):
- hsa-mir-181b-1: PMID 25635127
- hsa-mir-181a-1: PMID 25635127
- hsa-mir-181a-2: PMID 25635127
- hsa-mir-181b-2: PMID 25635127
